# ureter urothelium development

Organism: Mus musculus
Source: Gene Ontology annotations
Aspect: biological process
Evidence codes: IEP expression pattern; IMP mutant phenotype

The process whose specific outcome is the progression of the urothelium of the ureter over time, from its formation to the mature structure. The urothelium is an epithelium that makes up the epithelial tube of the ureter.

Genes annotated directly (2):
- Osr1 (odd-skipped related transcription factor 1): involved in, IMP PMID:18835385
- Sox9 (SRY (sex determining region Y)-box 9): involved in, IEP PMID:21512138

Identifier: GO:0072190
Synonyms: ureter epithelium development
Parent terms: is a epithelium development; part of ureter development
